Structure: uterine muscle
Species: Caenorhabditis elegans
Database: Alliance of Genome Resources curated wild-type expression
Description: muscle lining of the uterine wall.
Identifier: WBbt:0005342
Parent terms: is a hermaphrodite-specific anatomical entity; is a smooth muscle; part of egg-laying apparatus
Child terms with annotated genes: um1 (2); um2 (2)

Genes expressed here (138):
- aakb-1 (5'-AMP-activated protein kinase subunit beta-1): (Nematoda Life Stage, in situ reporter) PMID:24516399
- aakg-4 (CBS domain-containing protein): (Nematoda Life Stage, in situ reporter) PMID:24516399
- aat-1 (Large neutral amino acids transporter small subunit 1): (adult Ce, in situ reporter) PMID:32675325
- adah-1 (adenosine deaminase): (Nematoda Life Stage, in situ reporter) PMID:15338614
- ampd-1 (AMP deaminase): (Nematoda Life Stage, in situ reporter) PMID:15338614
- anmt-1 (Nicotinamide N-methyltransferase): (Nematoda Life Stage, in situ reporter) PMID:21611156; (Nematoda Life Stage, in situ reporter) PMID:15338614
- ari-1.1 (E3 ubiquitin-protein ligase ari-1.1): (Nematoda Life Stage, in situ reporter) PMID:16457801
- atgl-1 (PNPLA domain-containing protein;Patatin-like phospholipase domain-containing protein atgl-1): (Nematoda Life Stage, in situ reporter) PMID:15338614
- B0272.3 (putative 3-hydroxyacyl-CoA dehydrogenase B0272.3): (Nematoda Life Stage, in situ reporter) PMID:15338614
- bir-1 (Chromosomal passenger complex protein bir-1): (Nematoda Life Stage, in situ reporter) PMID:12084813
- C08B6.8 (Exonuclease domain-containing protein;putative oligoribonuclease): (Nematoda Life Stage, in situ reporter) PMID:15338614
- C10G8.8 (HABP4_PAI-RBP1 domain-containing protein;NUFIP1 domain-containing protein): (Nematoda Life Stage, in situ reporter) PMID:15338614
- C41D11.3 (Cysteine/serine-rich nuclear protein N-terminal domain-containing protein): (Nematoda Life Stage, in situ reporter) PMID:24098140
- cdh-4 (Cadherin-4): (Nematoda Life Stage, in situ reporter) PMID:15338614; (Nematoda Life Stage, in situ reporter) PMID:18328472
- ceh-24 (Homeobox protein ceh-24): (Nematoda Life Stage, in situ reporter) PMID:9425137
- ctn-1 (Alpha-catulin): (Nematoda Life Stage, in situ reporter) PMID:20865173
- cts-1 (putative citrate synthase, mitochondrial): (Nematoda Life Stage, in situ reporter) PMID:15338614
- ctsa-1.1 (Serine carboxypeptidase ctsa-1.1): (Nematoda Life Stage, in situ reporter) PMID:15338614
- cwn-1 (Protein Wnt-1): (Nematoda Life Stage, RNA in situ) PMID:21653614
- dct-6 (Protein dct-6): (Nematoda Life Stage, in situ reporter) PMID:15338614
- dig-1 (Mesocentin): (Nematoda Life Stage, in situ reporter) PMID:16887823
- dpf-2 (Dipeptidyl peptidase family member 2): (Nematoda Life Stage, in situ reporter) PMID:15338614
- dre-1 (F-box domain-containing protein;F-box protein dre-1): (Nematoda Life Stage, in situ reporter) PMID:17336909
- egl-36 (Potassium voltage-gated channel protein egl-36): (Nematoda Life Stage, in situ reporter) PMID:9247271; (Nematoda Life Stage, in situ reporter) PMID:9247272
- egl-5 (Homeobox protein egl-5): (Nematoda Life Stage, immunohistochemistry) PMID:10049576
- emb-9 (Collagen alpha-1(IV) chain): (Nematoda Life Stage, in situ reporter) PMID:26926673; (Nematoda Life Stage, immunohistochemistry) PMID:9166416
- enol-1 (Enolase): (Nematoda Life Stage, in situ reporter) PMID:15338614
- erd-2.1 (ER lumen protein-retaining receptor erd-2.1): (Nematoda Life Stage, in situ reporter) PMID:15338614
- F08G12.1 (Rab-like protein 6): (Nematoda Life Stage, in situ reporter) PMID:15338614
- F33H2.3 (Acidic leucine-rich nuclear phosphoprotein 32-related protein 1): (Nematoda Life Stage, in situ reporter) PMID:15338614
- F38A1.8 (SRP54-type proteins GTP-binding domain-containing protein): (Nematoda Life Stage, in situ reporter) PMID:15338614
- F41C3.2 (MFS domain-containing protein): (Nematoda Life Stage, in situ reporter) PMID:11997343
- F47B7.2 (Sulfhydryl oxidase): (Nematoda Life Stage, in situ reporter) PMID:15338614
- fath-1 (Fatty acid 2-hydroxylase): (Nematoda Life Stage, in situ reporter) PMID:15338614
- frl-1 (GBD/FH3 domain-containing protein): (Nematoda Life Stage, in situ reporter) PMID:15338614
- gap-2 (Ras GTPase-activating protein gap-2): (Nematoda Life Stage, in situ reporter) PMID:9619631
- gap-3 (Ras-GAP domain-containing protein;SH2 domain-containing protein): (Nematoda Life Stage, in situ reporter) PMID:18805410
- gei-8 (Nuclear receptor corepressor 1): (Nematoda Life Stage, in situ reporter) PMID:23484030
- goa-1 (Guanine nucleotide-binding protein G(o) subunit alpha): (Nematoda Life Stage, in situ reporter) PMID:7886455
- grd-14 (GRounDhog (hedgehog-like family)): (Nematoda Life Stage, in situ reporter) PMID:15338614
- gsa-1 (Guanine nucleotide-binding protein G(s) subunit alpha): (Nematoda Life Stage, in situ reporter) PMID:9203577
- hlh-2 (Helix-loop-helix protein hlh-2): (Nematoda Life Stage, immunohistochemistry) PMID:9187144
- hlh-8 (Twist-related protein): (L3 larva Ce, in situ reporter) PMID:22901814
- hmg-11 (HMG): (Nematoda Life Stage, in situ reporter) PMID:15338614
- hpo-11 (Protein kinase domain-containing protein): (Nematoda Life Stage, in situ reporter) PMID:15338614
- hum-1 (Unconventional myosin-Ie): (Nematoda Life Stage, in situ reporter) PMID:15338614
- ifa-4 (Intermediate filament protein ifa-4): (Nematoda Life Stage, expression assay) PMID:29945901
- ife-4 (Eukaryotic translation initiation factor 4E-4): (Nematoda Life Stage, in situ reporter) PMID:15338614
- inx-11 (Innexin;Innexin-11): (Nematoda Life Stage, in situ reporter) PMID:12064609
- inx-14 (Innexin-14): (Nematoda Life Stage, in situ reporter) PMID:19621339
- inx-3 (Innexin-3): (Nematoda Life Stage, in situ reporter) PMID:19621339; (Nematoda Life Stage, immunohistochemistry) PMID:12679112
- inx-8 (Innexin-8): (Nematoda Life Stage, in situ reporter) PMID:19621339
- islo-1 (Interactor with SLO-1): (Nematoda Life Stage, in situ reporter) PMID:20019812
- isp-1 (Cytochrome b-c1 complex subunit Rieske, mitochondrial): (Nematoda Life Stage, in situ reporter) PMID:15338614
- jph-1 (Junctophilin-1): (Nematoda Life Stage, in situ reporter) PMID:33871019
- K12H6.12 (C2H2-type domain-containing protein): (Nematoda Life Stage, in situ reporter) PMID:17244357
- kal-1 (WAP-type 'four-disulfide core): (Nematoda Life Stage, in situ reporter) PMID:11493519
- kcc-2 (K+/Cl-Cotransporter): (Nematoda Life Stage, in situ reporter) PMID:19675228
- kcnl-1 (Calmodulin-binding domain-containing protein): (Nematoda Life Stage, expression assay) PMID:33536214
- kin-32 (Inactive tyrosine-protein kinase kin-32): (Nematoda Life Stage, in situ reporter) PMID:18297732
- larp-1 (La-related protein 1): (Nematoda Life Stage, in situ reporter) PMID:15338614
- let-2 (Collagen alpha-2(IV) chain): (Nematoda Life Stage, in situ reporter) PMID:15338614; (Nematoda Life Stage, immunohistochemistry) PMID:9166416
- let-418 (Protein let-418): (Nematoda Life Stage, in situ reporter) PMID:15338614
- let-92 (Serine/threonine-protein phosphatase 2A catalytic subunit): (Nematoda Life Stage, in situ reporter) PMID:15338614
- lin-1 (ETS domain-containing protein): (Nematoda Life Stage, in situ reporter) PMID:15338614
- lrp-2 (EGF-like domain-containing protein): (Nematoda Life Stage, in situ reporter) PMID:15338614
- lsm-6 (U6 snRNA-associated Sm-like protein LSm6): (Nematoda Life Stage, in situ reporter) PMID:12915588
- mccc-1 (Methylcrotonoyl-CoA carboxylase subunit alpha, mitochondrial): (Nematoda Life Stage, in situ reporter) PMID:15338614
- mig-6 (Papilin): (Nematoda Life Stage, in situ reporter) PMID:15338614
- mls-1 (T-box transcription factor mls-1): (Nematoda Life Stage, in situ reporter) PMID:11799068
- myrf-1 (Myelin regulatory factor homolog 1, N-terminal): (Nematoda Life Stage, in situ reporter) PMID:15338614
- nas-22 (Zinc metalloproteinase nas-22): (Nematoda Life Stage, in situ reporter) PMID:15338614
- nhl-1 (RING finger protein nhl-1;RING-type domain-containing protein): (Nematoda Life Stage, in situ reporter) PMID:15338614
- nhr-20 (Nuclear hormone receptor family member nhr-20): (Nematoda Life Stage, in situ reporter) PMID:15338614
- nhr-40 (Nuclear hormone receptor family member nhr-40): (Nematoda Life Stage, in situ reporter) PMID:16920335
- nra-4 (Nicotinic receptor-associated protein 4): (Nematoda Life Stage, in situ reporter) PMID:19609303
- nstp-4 (UDP-N-acetylglucosamine/UDP-N-acetylgalactosaminetransporter nstp-4): (Nematoda Life Stage, in situ reporter) PMID:15338614
- numr-1 (PB1 domain-containing protein): (Nematoda Life Stage, in situ reporter) PMID:20501697
- numr-2 (PB1 domain-containing protein): (Nematoda Life Stage, in situ reporter) PMID:20501697
- octr-1 (G-protein coupled receptors family 1 profile domain-containing protein): (Nematoda Life Stage, in situ reporter) PMID:15338614
- ost-1 (Kazal-like domain-containing protein;SPARC): (Nematoda Life Stage, in situ reporter) PMID:15338614
- paa-1 (putative serine/threonine-protein phosphatase PP2A regulatory subunit): (Nematoda Life Stage, in situ reporter) PMID:15338614
- pat-2 (Integrin alpha pat-2): (Nematoda Life Stage, in situ reporter) PMID:15338614
- pat-3 (Integrin beta pat-3): (Nematoda Life Stage, immunohistochemistry) PMID:7744961
- pat-4 (Integrin-linked protein kinase homolog pat-4): (Nematoda Life Stage, in situ reporter) PMID:12015115
- pat-6 (Paralyzed arrest at two-fold protein 6): (Nematoda Life Stage, immunohistochemistry) PMID:12781130
- pezo-1 (Piezo-type mechanosensitive ion channel component 1): (Nematoda Life Stage, in situ reporter) PMID:35100363
- plr-1 (putative E3 ubiquitin-protein ligase plr-1): (Nematoda Life Stage, in situ reporter) PMID:25448694
- pnk-4 (4'-phosphopantetheine phosphatase): (Nematoda Life Stage, in situ reporter) PMID:15338614
- ppk-1 (PIPK domain-containing protein): (Nematoda Life Stage, in situ reporter) PMID:17475243
- ptb-1 (RRM domain-containing protein): (Nematoda Life Stage, in situ reporter) PMID:15338614
- pxn-1 (Peroxidasin homolog pxn-1): (Nematoda Life Stage, in situ reporter) PMID:25475546
- rgs-2 (RGS domain-containing protein;Regulator of G-protein signaling rgs-2): (Nematoda Life Stage, in situ reporter) PMID:10950865; (Nematoda Life Stage, in situ reporter) PMID:24512688
- rib-1 (Exostosin-1 homolog): (adult Ce, in situ reporter) PMID:28068429
- rpl-34 (Large ribosomal subunit protein eL34): (Nematoda Life Stage, in situ reporter) PMID:15338614
- rpn-5 (PCI domain-containing protein): (Nematoda Life Stage, in situ reporter) PMID:15338614
- rps-27 (Small ribosomal subunit protein eS27): (Nematoda Life Stage, in situ reporter) PMID:15338614
- rsbp-1 (Abi_C domain-containing protein): (Nematoda Life Stage, in situ reporter) PMID:21611156; (Nematoda Life Stage, in situ reporter) PMID:19923320
- rskn-2 (Putative ribosomal protein S6 kinase alpha-2;Ribosomal protein S6 kinase): (Nematoda Life Stage, in situ reporter) PMID:15338614
- sca-1 (Calcium-transporting ATPase): (Nematoda Life Stage, in situ reporter) PMID:11559701
- shc-1 (SHC-transforming protein homolog 1): (Nematoda Life Stage, in situ reporter) PMID:15338614
- skp-1 (mammalian SKIP (Ski interacting protein) homolog): (Nematoda Life Stage, in situ reporter) PMID:12084813
- slo-2 (RCK N-terminal domain-containing protein): (Nematoda Life Stage, in situ reporter) PMID:15338614
- sma-2 (Dwarfin sma-2;MH2 domain-containing protein): (Nematoda Life Stage, in situ reporter) PMID:15338614
- smp-1 (Sema domain-containing protein;Semaphorin-1A): (Nematoda Life Stage, in situ reporter) PMID:11959817
- snap-1 (Alpha-soluble NSF attachment protein;C2H2-type domain-containing protein): (Nematoda Life Stage, in situ reporter) PMID:15338614
- snf-11 (Transporter): (Nematoda Life Stage, in situ reporter) PMID:16641366; (Nematoda Life Stage, immunohistochemistry) PMID:16641366
- srpa-68 (Signal recognition particle subunit SRP68): (Nematoda Life Stage, in situ reporter) PMID:15338614
- sucg-1 (Succinate--CoA ligase): (Nematoda Life Stage, in situ reporter) PMID:15338614
- swan-2 (WD_REPEATS_REGION domain-containing protein): (Nematoda Life Stage, in situ reporter) PMID:15338614
- T10B11.6 (Transmembrane protein 53): (Nematoda Life Stage, in situ reporter) PMID:15338614; (Nematoda Life Stage, in situ reporter) PMID:21611156
- T22D1.3 (CBS domain-containing protein;Inosine-5'-monophosphate dehydrogenase): (Nematoda Life Stage, in situ reporter) PMID:15338614
- T28D6.4 (Nephrocystin 3-like N-terminal domain-containing protein): (Nematoda Life Stage, in situ reporter) PMID:15338614
- tag-243 (Costars domain-containing protein): (Nematoda Life Stage, in situ reporter) PMID:15338614
- tceb-3 (Transcription elongation factor B polypeptide 3): (Nematoda Life Stage, in situ reporter) PMID:15338614
- ttyh-1 (Protein tweety homolog 1): (Nematoda Life Stage, in situ reporter) PMID:15338614
- tyr-2 (ShKT domain-containing protein): (Nematoda Life Stage, in situ reporter) PMID:20520707
- uig-1 (PH domain-containing protein;Protein vav): (Nematoda Life Stage, in situ reporter) PMID:16055082
- unc-103 (Cyclic nucleotide-binding domain-containing protein;Potassium voltage-gated channel unc-103): (Nematoda Life Stage, in situ reporter) PMID:15280551
- unc-112 (Protein unc-112): (Nematoda Life Stage, in situ reporter) PMID:10893272
- unc-120 (Serum response factor homolog): (adult Ce, in situ reporter) PMID:17142668; (larva Ce, in situ reporter) PMID:17142668
- unc-45 (UNC-45/Cro1/She4 central domain-containing protein): (Nematoda Life Stage, in situ reporter) PMID:10648570
- unc-6 (Netrin unc-6): (Nematoda Life Stage, in situ reporter) PMID:15338614
- unc-62 (Homeobox protein unc-62): (Nematoda Life Stage, in situ reporter) PMID:23586691
- unc-68 (Ryanodine receptor): (Nematoda Life Stage, in situ reporter) PMID:9730981
- unc-87 (Protein unc-87): (Nematoda Life Stage, immunohistochemistry) PMID:7929573; (Nematoda Life Stage, in situ reporter) PMID:25717181
- unc-9 (Innexin;Innexin unc-9): (Nematoda Life Stage, in situ reporter) PMID:19621339
- unc-94 (Tropomodulin): (Nematoda Life Stage, in situ reporter) PMID:17976644
- vig-1 (Hyaluronan/mRNA-binding protein domain-containing protein): (Nematoda Life Stage, in situ reporter) PMID:15338614
- vps-36 (Vacuolar protein-sorting-associated protein 36): (Nematoda Life Stage, in situ reporter) PMID:15338614
- vps-37 (VPS37 C-terminal domain-containing protein): (Nematoda Life Stage, in situ reporter) PMID:15338614
- vps-52 (Vacuolar protein sorting-associated protein 52 homolog): (Nematoda Life Stage, in situ reporter) PMID:15338614
- W01A11.1 (Epoxide hydrolase;Microsomal epoxide hydrolase): (Nematoda Life Stage, in situ reporter) PMID:15338614
- W08F4.3 (Sigma non-opioid intracellular receptor 1): (Nematoda Life Stage, in situ reporter) PMID:15338614
- Y41D4A.4 (Transmembrane 9 superfamily member): (Nematoda Life Stage, in situ reporter) PMID:15338614
- Y71F9AL.9 (CUE domain-containing protein): (Nematoda Life Stage, in situ reporter) PMID:15338614
- Y73E7A.3 (Solute carrier family 35 member F1;Solute carrier family 35 member F2): (Nematoda Life Stage, in situ reporter) PMID:15338614
- yop-1 (Receptor expression-enhancing protein): (Nematoda Life Stage, in situ reporter) PMID:15338614; (Nematoda Life Stage, in situ reporter) PMID:21611156

Further genes annotated to more specific terms (1):
- unc-53 (Adapter protein unc-53;Calponin-homology (CH) domain-containing protein)
